Disease: common variable immunodeficiency
Species: Caenorhabditis elegans
Database: Alliance of Genome Resources disease annotations
Description: An agammaglobulinemia that is characterized by low Ig levels with phenotypically normal B cells that can proliferate but do not develop into Ig-producing cells and that results in insufficient production of antibodies needed to respond to exposure of pathogens.
Identifier: DOID:12177
Synonyms: acquired agammaglobulinemia; acquired hypogammaglobulinemia; common variable agammaglobulinemia; common variable hypogammaglobulinemia; common variable immune deficiency; common variable immunodeficiencies
Parent terms: is a agammaglobulinemia
Child terms with annotated genes: common variable immunodeficiency 6 (2); common variable immunodeficiency 7 (1); common variable immunodeficiency 8 (1); common variable immunodeficiency 13 (1); common variable immunodeficiency 14 (1); autoimmune lymphoproliferative syndrome type 3 (1)
Evidence codes: IEA electronic annotation

Associated genes (1):
- sec-61.A (Translocon Sec61/SecY plug domain-containing protein): implicated via orthology, IEA based on SEC61A1 (Hsa)

Further genes annotated to more specific terms (7):
ifbp-1, lev-9, sel-2, tpa-1, tsp-6, tsp-9, ztf-16
